autosomal dominant cerebral arteriopathy with subcortical infarcts and leukoencephalopathy 2
Xenopus tropicalis, Alliance of Genome Resources disease annotations

A CADASIL characterized by stroke, transient ischemic attacks, cognitive impairment, dementia, balance impairment, gait disturbance, headaches, and/or seizures associated with early confluent or confluent diffuse white matter hyperintensities that has material basis in heterozygous mutation in the HTRA1 gene on chromosome 10q26.

Identifier: DOID:0111036
Synonyms: autosomal dominant cerebral arteriopathy with subcortical infarcts and leukoencephalopathy type 2; CADASIL 2; CEREBRAL ARTERIOPATHY, AUTOSOMAL DOMINANT, WITH SUBCORTICAL INFARCTS AND LEUKOENCEPHALOPATHY, TYPE 2; CEREBRAL ARTERIOPATHY WITH SUBCORTICAL INFARCTS AND LEUKOENCEPHALOPATHY 2; HTRA1-RELATED AUTOSOMAL DOMINANT CEREBRAL SMALL VESSEL DISEASE
Parent terms: is a autosomal dominant disease; is a CADASIL
Evidence codes: IEA electronic annotation

Associated genes (2):
- htra4 (htra serine peptidase 4): implicated via orthology, IEA based on HTRA1 (Hsa)
- htra1 (htra serine peptidase 1): implicated via orthology, IEA based on HTRA1 (Hsa)
